Organism: Escherichia coli K-12
Source: Gene Ontology annotations
Aspect: biological process
Evidence codes: IBA biological aspect of ancestor; IDA direct assay

Genes annotated directly (1):
- xapA (xanthosine phosphorylase): involved in, IDA PMID:3042752; IBA

GO term: deoxyinosine catabolic process
The chemical reactions and pathways resulting in the breakdown of deoxyinosine, hypoxanthine deoxyriboside.
Identifier: GO:0006149
Synonyms: deoxyinosine breakdown; deoxyinosine catabolism; deoxyinosine degradation
Parent terms: is a deoxyinosine metabolic process; is a 2'-deoxyribonucleoside catabolic process; is a purine deoxyribonucleoside catabolic process
